SLC5A5
Homo sapiens, miEAA, miRTarBase mature

microRNAs (51):
- hsa-miR-4421
- hsa-miR-3192-5p
- hsa-miR-10a-5p
- hsa-miR-3612
- hsa-miR-2467-3p
- hsa-miR-3689b-3p
- hsa-miR-3614-5p
- hsa-miR-593-3p
- hsa-miR-455-3p
- hsa-miR-6799-5p
- hsa-miR-661
- hsa-miR-1910-3p
- hsa-miR-6807-5p
- hsa-miR-30b-3p
- hsa-let-7f-5p
- hsa-miR-1827
- hsa-miR-6511a-5p
- hsa-miR-339-5p
- hsa-miR-6842-3p
- hsa-miR-4715-5p
- hsa-miR-4684-5p
- hsa-miR-1228-3p
- hsa-miR-6779-5p
- hsa-miR-4257
- hsa-miR-1273h-5p
- hsa-miR-4537
- hsa-miR-4728-5p
- hsa-miR-6499-3p
- hsa-miR-6823-3p
- hsa-miR-6883-5p
- hsa-miR-5699-3p
- hsa-miR-6780a-5p
- hsa-miR-647
- hsa-miR-377-5p
- hsa-miR-6086
- hsa-miR-6500-3p
- hsa-miR-34b-3p
- hsa-miR-10b-5p
- hsa-miR-3689a-3p
- hsa-miR-6895-3p
- hsa-miR-6785-5p
- hsa-miR-2114-3p
- hsa-miR-6516-5p
- hsa-miR-6732-3p
- hsa-miR-650
- hsa-miR-146b-5p
- hsa-miR-548c-3p
- hsa-miR-7106-5p
- hsa-miR-3689c
- hsa-miR-149-3p
- hsa-miR-6818-3p
